Organism: Xenopus laevis
Source: Xenbase phenotype annotations

Genes whose perturbation gives this phenotype (7):
- nelfa.L (negative elongation factor complex member A L homeolog): morpholino injection PMID:31031646
- fbxo45.S (F-box protein 45 S homeolog): morpholino injection PMID:32053595
- polr3e.L (polymerase (RNA) III (DNA directed) polypeptide E (80kD) L homeolog): morpholino injection PMID:33819264
- pak2.S (p21 protein (Cdc42/Rac)-activated kinase 2 S homeolog): morpholino injection PMID:32053595
- fbxo45.L (F-box protein 45 L homeolog): morpholino injection PMID:32053595
- ncbp2.L (nuclear cap binding protein subunit 2 L homeolog): morpholino injection PMID:32053595
- pak2.L (p21 protein (Cdc42/Rac)-activated kinase 2 L homeolog): morpholino injection PMID:32053595

Phenotype: decreased size of the midbrain
An abnormal reduction in the size of the midbrain.
Identifier: XPO:0103351
Synonyms: abnormally small midbrain
